Organism: Danio rerio
Source: Gene Ontology annotations
Aspect: biological process
Evidence codes: IMP mutant phenotype

Genes annotated directly (1):
- hamp (hepcidin antimicrobial peptide): acts upstream of or within, IMP PMID:26657863

Further genes annotated to more specific terms (23):
- abhd2a (abhydrolase domain containing 2, acylglycerol lipase a)
- abhd2b (abhydrolase domain containing 2, acylglycerol lipase b)
- esr1 (estrogen receptor 1)
- esr2a (estrogen receptor 2a)
- esr2b (estrogen receptor 2b)
- esrra (estrogen related receptor alpha)
- esrrb (estrogen related receptor beta)
- esrrga (estrogen related receptor gamma a)
- esrrgb (estrogen related receptor gamma b)
- gper1 (G protein-coupled estrogen receptor 1)
- hnf4g (hepatocyte nuclear factor 4, gamma)
- nr1i2 (nuclear receptor subfamily 1, group I, member 2)
- paqr7a (progestin and adipoQ receptor family member VII, a)
- paqr7b (progestin and adipoQ receptor family member VII, b)
- rwdd1 (RWD domain containing 1)
- rxraa (retinoid X receptor, alpha a)
- rxrab (retinoid x receptor, alpha b)
- rxrba (retinoid x receptor, beta a)
- rxrbb (retinoid x receptor, beta b)
- rxrga (retinoid x receptor, gamma a)
- rxrgb (retinoid X receptor, gamma b)
- src (SRC proto-oncogene, non-receptor tyrosine kinase)
- sstr2a (somatostatin receptor 2a)

GO term: cellular response to steroid hormone stimulus
Any process that results in a change in state or activity of a cell (in terms of movement, secretion, enzyme production, gene expression, etc.) as a result of a steroid hormone stimulus.
Identifier: GO:0071383
Parent terms: is a cellular response to hormone stimulus; is a response to steroid hormone; is a cellular response to lipid
Child terms with annotated genes: steroid hormone receptor signaling pathway (22); cellular response to corticosteroid stimulus (1); cellular response to progesterone stimulus (1)
